Organism: Drosophila melanogaster
Source: FlyBase gene groups

Members (2):
- Pi3K92E
- Pi3K21B (Pi3K21B)

Gene group: Class ia phosphatidylinositol 3-kinase complex (PI3K-IA)
Identifier: FBgg0000903
